# 11-(dansylamino)undecanoic acid

Organism: Homo sapiens
Source: Harmonizome dataset CTD Gene-Chemical Interactions
Set type: chemical
Association: gene-chemical associations by manual literature curation
Measurement: association by literature curation

Genes (7):
- AMBP (alpha-1-microglobulin/bikunin precursor)
- APOD (apolipoprotein D)
- C8G (complement C8 gamma chain)
- LCN1 (lipocalin 1)
- OBP2A (odorant binding protein 2A)
- ORM1 (orosomucoid 1)
- PTGDS (prostaglandin D2 synthase)

Link: http://ctdbase.org/detail.go?type=chem&acc=C054400
